PMC5189935-pmed.1002201.s013.xlsx-HR-HER2- Amplification-13Q34 ERBB2
Homo sapiens, Enrichr library Rummagene kinases

Study: PMC5189935
Set type: gene sets mined from supplementary tables of open-access papers
Resource: https://rummagene.com/

Genes (40):
- ANKRD10 (ankyrin repeat domain 10)
- F7 (coagulation factor VII)
- ATP11A (ATPase phospholipid transporting 11A)
- CDC16 (cell division cycle 16)
- CUL4A (cullin 4A)
- F10 (coagulation factor X)
- TUBGCP3 (tubulin gamma complex component 3)
- CARS2 (cysteinyl-tRNA synthetase 2, mitochondrial)
- COL4A2 (collagen type IV alpha 2 chain)
- UPF3A (UPF3A regulator of nonsense mediated mRNA decay)
- DCUN1D2 (defective in cullin neddylation 1 domain containing 2)
- NAXD (NAD(P)HX dehydratase)
- TNFSF13B (TNF superfamily member 13b)
- RAB20 (RAB20, member RAS oncogene family)
- TMEM255B (transmembrane protein 255B)
- SLC9D1 (solute carrier family 9 member D1)
- ATP4B (ATPase H+/K+ transporting subunit beta)
- MYO16 (myosin XVI)
- PCID2 (PCI domain containing 2)
- ARHGEF7 (Rho guanine nucleotide exchange factor 7)
- IRS2 (insulin receptor substrate 2)
- ING1 (inhibitor of growth family member 1)
- TEX29 (testis expressed 29)
- MCF2L (MCF.2 cell line derived transforming sequence like)
- CHAMP1 (chromosome alignment maintaining phosphoprotein 1)
- SPACA7 (sperm acrosome associated 7)
- GRTP1 (growth hormone regulated TBC protein 1)
- TFDP3 (transcription factor Dp family member 3)
- PROZ (protein Z, vitamin K dependent plasma glycoprotein)
- SOX1 (SRY-box transcription factor 1)
- LAMP1 (lysosome associated membrane protein 1)
- TFDP1 (transcription factor Dp-1)
- GAS6 (growth arrest specific 6)
- NALF1 (NALCN channel auxiliary factor 1)
- COL4A1 (collagen type IV alpha 1 chain)
- ABHD13 (abhydrolase domain containing 13)
- GRK1 (G protein-coupled receptor kinase 1)
- RASA3 (RAS p21 protein activator 3)
- ADPRHL1 (ADP-ribosylhydrolase like 1)
- LIG4 (DNA ligase 4)
